Organism: Homo sapiens
Source: Enrichr library Rummagene transcription factors
Set type: gene sets mined from supplementary tables of open-access papers
Resource: https://rummagene.com/

Genes (29):
HPCAL1, ADAMTS16, MPEG1, RNF214, LRCH1, FRAS1, TTC28, CCL3L1, CACNG4, MAL, PCCA, STMN3, SNX7, RFTN1, CATSPERB, ARHGAP42, MEI4, HPD, CCL3, ALKBH3, CCL18, ALDH3B2, CCL3L3, SEC22B, AGBL1,
ANKLE2, ERICH1, ANXA10, DNAH17

Gene list: PMC7499198-41598 2020 71307 MOESM6 ESM.xlsx-overlap AA EA Meta pV-Gene ID TEAD1
Study: PMC7499198
